WUS binding targets
Arabidopsis thaliana, Plant Cistrome DAP-seq (O'Malley et al. 2016)

Family: Homeobox
Product: Homeodomain-like superfamily protein
GEO sample: GSM1925376
Assay: DAP-seq on PCR-amplified, unmethylated leaf genomic DNA
Peaks: 1781
Target rule: peak summit from 1,000 bp upstream to 200 bp downstream of the gene start

Genes with a peak near their start (599):
AT3G11320, AT5G45460, SYP51, STI, AT2G40980, AT3G01202, AT3G12620, MYB109, AT5G14130, AT2G33180, AT2G29180, CYN, AT4G28420, AT4G02715, AT1G73066, CRK27, AT5G28820, AT4G39560, AT1G15415, MYB50, AT3G27360, KMS1, AT5G45350, AT4G26190, AT4G33890,
AT1G72290, AT1G66860, AT2G29170, AT1G53400, AT4G17940, AT4G39720, PUB13, AT5G38378, FUM2, AT3G50160, TMAC2, AT1G05040, AT5G57760, AT4G37432, FIB2, AT1G62850, CKL6, AT5G13090, AT5G51680, PBS1, AT5G19900, AT1G72810, AT3G15890, AT5G56480, AT1G04880,
ARF4, AT4G29640, AT5G49210, AT5G46980, AT1G20135, TCP11, AT1G31500, AT3G23171, AT1G27110, UGT84B2, AT5G48385, AT4G27090, AT3G44590, AT1G61490, AT1G07220, HUA2, AT2G26692, AT2G45810, EXPA17, AT2G34100, AT1G73430, AT4G29400, AT1G50630, TRB3, AT5G21100,
AT4G32380, AT3G14855, SNX1, AT4G25740, AT5G62770, AT4G17780, AT1G77932, IQD29, AT3G59680, AT1G07830, MIR848, AT1G73400, AT3G07400, AT1G62120, FQR1, WRKY8, AT2G43871, AT1G19010, BIR1, AT5G61710, AT5G51270, AT5G03445, AT3G22470, AT2G12905, MAN2,
AT3G56408, AT4G38560, FYD, HIPP25, TRI, HPR, NFC5, AT4G22980, ADR1, ASN2, AT5G38380, CYP710A1, MYB63, AT3G14380, AT5G23950, AT1G22080, AT2G43690, bZIP7, AT3G01580, AT5G27990, AT5G54531, TBL5, ACO2, AT1G28020, AT5G48510,
AT2G39410, AT1G73875, AT1G65550, AT3G29970, GATA1, BIO1, AREB3, LCR1, AT1G44120, AT3G24065, AT1G67060, MIR856, AT3G10020, AT1G13500, EGY1, AT1G51850, AT4G35720, PYL5, TPPH, NSL1, MUR1, AT5G05350, AT1G31163, AT3G60770, AT5G03090,
AT5G53320, AT3G03150, AT4G12230, AT5G37160, AT4G28085, AT5G09300, AT1G20823, AT4G04980, ATSTE14B, AT1G77992, AT3G09020, AT4G24630, emb1579, PCNA2, emb2204, AT4G31790, AT5G50460, AT5G59670, AT5G17680, AT3G23570, AT4G30170, AT3G56080, AT5G12970, AT5G53592, SUVR1,
SWEET2, AT5G20580, CPL3, AT1G61420, ABCC11, IQD5, AT4G18282, PSBQ-2, AT2G40270, MEE11, MKK4, AT4G12220, AT2G10014, AT4G17215, TGA10, GATA13, AT4G08151, AT1G09370, J2, AT4G09560, AT3G51180, AT3G21690, ATG6, AT5G18362, PROPEP2,
AT5G40490, AT5G23510, AT2G07290, AT1G75170, AT1G30814, LBD35, AT1G72852, AR781, CLASP, AT1G65250, RABG3c, AT4G13450, AT2G01023, AT5G15780, AT1G14630, AT3G09000, LAC10, AT1G79570, KCO2, PUM6, AT2G29220, AT2G29620, AT5G42430, AT3G53810, MUR4,
AT5G17150, AT3G51400, AT5G52355, CSLA10, CYP705A20, AT2G43870, AT2G23100, AT5G48730, AT3G01930, AT3G06760, AT1G61480, AT3G01190, ANK1, AT4G19610, BBX8, TBL34, AT4G21240, AT1G65240, AT5G37900, AT3G23245, AT1G07870, LON3, AT2G01010, GulLO2, AT2G41970,
AT5G08680, AT3G27290, AT2G02515, OPT9, AT1G64300, STP14, RSH3, AT3G52561, AT2G27570, UXS3, TSC10B, AT4G18580, AT5G35180, AT4G11745, AT5G17080, AT2G40095, AT5G07860, VAB3, AT2G27560, LOI1, AT1G16360, AT1G70790, AGL28, AT4G02750, BGAL3,
BZIP60, AT1G20250, HCD1, BMY3, ACX1, AT1G66540, ELC-Like, AT1G72855, RHA1, QRT3, AMR1, AT4G09340, AT4G37520, TRM26, SRO5, RUL1, SAP130b, AT5G19090, AT5G61290, RLP35, AT1G73530, AT1G28910, XRN4, PUP1, AT5G39090,
OFP8, AT1G63140, AT2G24230, AT3G02770, SEC61 BETA, AT3G10120, AT1G61400, ICDH, AT5G10990, AT3G13061, AT5G18250, PTF1, AT1G51090, PAP15, NAC052, AT2G42390, AT2G25482, AT1G57906, AT3G61715, AT3G43291, AT5G60805, AT1G52270, MPI7, THIC, AT5G02615,
AT1G18360, AT3G55230, AT5G09580, AT3G57340, NTM1, AT1G32650, AT3G14520, AT2G08986, GulLO4, AT5G06930, AT1G60900, AT2G19220, BRG1, AT5G59460, AT3G60780, AT5G26300, AT1G79970, ORC1B, CIPK15, PMH1, EXO70C1, AT5G24990, AT4G20330, AT5G28090, AT3G03430,
AT5G18850, CYP71B22, AT2G21720, AT3G16300, FKD1, AT3G51940, AT1G09620, AT2G04690, EMB3136, AT3G46910, AT2G33900, AT3G04180, AT5G62760, CTF2B, CAM3, iqd9, AT1G20240, AT5G07625, AGD11, AT2G16405, AT2G38240, IPT5, AT5G59960, AT4G38030, AT5G05710,
RKD5, MIR166e, Cpn60alpha2, HIPP20, UGT71D1, AT4G21630, BCA4, AT2G43200, APK2A, TET4, NAC6, AT5G41510, MSL5, AT2G18070, AT3G07210, AT1G79910, GSTZ2, DER2.1, AT5G19750, AGP20, ASN3, AT5G13230, AT2G27340, AT4G18220, AT5G07630,
AT1G50730, AT1G31310, TSBtype2, HSP93-III, UBP1B, AT1G77220, CYP705A8, AT5G17180, AT4G38552, BAC2, AT5G27967, PHL1, AT3G16700, AT1G29740, TLP3, SWEET17, EXLA3, BGLU45, UMAMIT38, MIR842, AT5G46295, AGP16, AT1G22230, PP2-A15, G18E,
ERO1, AT4G35030, AT3G16175, AT2G27680, WRKY70, AT2G18735, AT3G51950, CEP2, AT1G75880, NHD1, AT5G38810, ORP1C, AT4G03000, AT3G08840, AT3G26590, AT3G62970, AKR2B, AT5G24970, AT4G28400, CRK11, RGTA2, AT4G24973, AT3G23750, MIR775, AT5G49200,
SRG1, PYL6, AT5G60140, XIE, AT1G06420, AT2G30090, AT4G35589, MSRB9, AT5G15050, SRF8, SAP5, EXO70H1, AT2G19010, KEA1, AT1G22190, AT5G59270, WOX7, AT5G06830, ACT12, TRA2, MIR416, AT2G37910, GAUT14, AT1G69520, MIR319a,
AT3G28330, AT2G31725, LRX2, ICL, AT2G37700, AT2G38570, FRD3, AT1G01490, AT3G14560, AT1G31510, AT5G61240, pEARLI4, EDA36, AT3G13062, AT5G63270, ERF3, AT1G28920, WAK3, AT3G56085, CPFTSY, ADK1, AT1G64107, MYB79, RKD2, DGK7,
AT3G54530, AT4G38040, AT3G07710, eEF-1Bb1, AT3G32040, AT5G24170, PMEI1, AT1G32660, APD4, AT5G18800, MIR319b, LCR60, AT3G44400, ROP9, OPT6, AT2G28020, AT3G03360, AT2G07363, ZKT, COPT3, AT5G46200, TAFII21, AT3G04525, AT1G11125, RNR2A,
AT5G59662, AT3G28560, AT5G66090, SULTR4;2, VAMP727, AT4G32378, AT1G21080, AT4G22666, AT1G60995, CYP96A5, RPL15, SRF7, AT1G11370, AT1G53710, AT5G08670, AT2G43120, AT1G57980, AT1G07820, UCH2, AHP3, SCAMP5, AT3G11600, TRM18, AT5G52150, AT4G13180,
AT1G78110, AT2G23110, SUR1, AT3G55550, AT3G44810, AT5G24155, LRL2, PLIM2a, AT5G27980, AT3G26539, AT5G63280, AT3G03828, AT3G11620, AT2G27480, PEPR1, AT4G16850, CDT1B, RPB5C, PK1B, MIR865, TRIP-1, AT3G11160, AT4G34600, LCR7, AT1G28030,
AT2G02510, AT5G04790, DOT1, AT3G48980, AT1G56020, AT4G22660, MAC5A, RHD4, AT2G17500, ATBETAFRUCT4, OCT6, AT4G22165, AGP31, AT5G28821, ATG12A, AT3G07760, AT5G62510, AT2G16592, THA2, LCR34, AT4G21820, AT2G17710, APTX, AT1G52120
